Organism: Homo sapiens
Source: Harmonizome dataset GO Biological Process Annotations 2023
Set type: biological process
Association: gene-biological process associations from curated gene annotations
Measurement: association by literature curation

Genes (60):
DNAI2, HYDIN, DNAI1, DNAAF4, TEKT1, ODAD4, DRC4, DNAH11, CFAP73, CFAP251, NME5, CFAP54, PIERCE2, DNAH5, TTC29, CFAP206, TEKT5, DNAAF2, TTLL3, SPEF2, CFAP70, CFAP53, CFAP100, DNAH17, DNHD1,
DNAAF1, DNAAF6, CFAP61, SPAG17, CLXN, PIERCE1, TTLL8, CAMSAP3, TEKT3, SPA17, DNAAF11, DNAI3, CCDC40, DNAI4, CCDC63, DNAH9, ADCY10, ROPN1L, DNAAF5, ODAD3, TEKT2, SPEF1, DNAH7, CABYR, ODAD2,
CFAP91, RSPH4A, RSPH6A, ODAD1, RSPH9, DNAAF19, CCDC39, DNAH1, TEKT4, SPAG6

Gene list: cilium movement
The directed, self-propelled movement of a cilium. (Gene Ontology, GO_0003341)
Link: http://amigo.geneontology.org/amigo/term/GO_0003341
